# Pain in spine

Organism: Homo sapiens
Source: DisGeNET, all sources
Class: Sign or Symptom

Score below 0.1, mostly text-mined (12):
BDNF, CRP, GRIN2B, IL1B, IL10, ITIH4, CNTN3, PNOC, TNF, SHANK2, NCS1, PTPN5

UMLS: C0423673
